Organism: Homo sapiens
Source: Comparative Toxicogenomics Database

Marker or mechanism genes (199):
- KPNA2: PMID 27602772
- LDHA: PMID 27602772
- SLC4A4: PMID 27602772
- SLC15A2 (solute carrier family 15 member 2): PMID 27602772
- NIFK: PMID 27602772
- IL1B: PMID 27093858
- ALB: PMID 16642209, 17963606
- AQP4: PMID 27602772
- RPSA: PMID 27602772
- RSAD2: PMID 36071497
- PIGN: PMID 27602772
- PPAN: PMID 27602772
- AXIN2 (axin 2): PMID 29394407
- SH3PXD2B (SH3 and PX domains 2B): PMID 28719234
- NPHP3: PMID 12089381
- HELLS: PMID 27602772
- TBX20: PMID 29394407
- TFAM: PMID 28595911
- COL2A1: PMID 17299831
- S100B: PMID 12888777, 34792689
- STAT3: PMID 25812446
- VIM: PMID 16831193
- ATP7A: PMID 17483305
- RPL36A: PMID 27602772
- HAND2: PMID 29394407
- TIMM8A1: PMID 27602772
- ABCC6: PMID 23415960
- GLI2: PMID 27585885
- TPI1: PMID 27602772
- CALCA: PMID 27093858
- MYH6: PMID 31078745
- ABCB4: PMID 16472600, 29808285
- IPO5: PMID 27602772
- PCBD1: PMID 27602772
- MX1: PMID 36071497
- PIGQ (phosphatidylinositol glycan anchor biosynthesis class Q): PMID 27602772
- IRAK4: PMID 28003376
- SNCA: PMID 21892157, 26075822
- PRKCG: PMID 27093858
- MECP2: PMID 28592917, 33010341
- CLN8: PMID 22302580
- CTNNB1: PMID 29394407
- SOD1: PMID 12586733, 12684256, 19227972, 20177826, 21867702
- CLDN11: PMID 25911099
- RPL27A: PMID 27602772
- PKD1: PMID 25877301
- OVAAL: PMID 22733167, 24950052, 26549244
- SLC19A1: PMID 27602772
- HMGB2: PMID 27602772
- NUS1: PMID 33812996
- KNG1: PMID 30685357
- BDKRB2: PMID 30685357
- EIF3E: PMID 27602772
- TOMM40: PMID 27602772
- KL: PMID 25550330
- ABCC6A: PMID 25758222
- STK39 (serine/threonine kinase 39): PMID 27602772
- UCK2 (uridine-cytidine kinase 2): PMID 27602772
- IFIT3: PMID 36071497
- GOLM1: PMID 27602772
- CACNA1D: PMID 26831068
- TIMM10: PMID 27602772
- MET: PMID 32045588
- ALPL: PMID 27466191
- APEX1: PMID 27602772
- TCF7L2: PMID 29394407
- SFXN1 (sideroflexin 1): PMID 27602772
- RANGRF: PMID 27602772
- NOP56: PMID 27602772
- GFAP: PMID 27093858
- SRR: PMID 27602772
- HK1: PMID 27602772
- XRCC5: PMID 27602772
- ERBB2: PMID 22302033
- CNR2: PMID 27317300
- RFC4: PMID 27602772
- RPL13A: PMID 27602772
- MAPK9: PMID 27093858
- AGT: PMID 34796763
- SHMT1: PMID 27602772
- GRIN1: PMID 27093858
- NOP58: PMID 27602772
- PSEN1: PMID 16651627, 27567873
- STRBP: PMID 27602772
- HBB (hemoglobin subunit beta): PMID 23975182, 29255069
- LMNB1: PMID 27602772
- XAF1: PMID 36071497
- NUDT21: PMID 27602772
- MAPT: PMID 24556215
- SNORD22: PMID 27602772
- TK1 (thymidine kinase 1): PMID 27602772
- IPO4: PMID 27602772
- DMD: PMID 22795790, 26930420, 30074247
- TNF (tumor necrosis factor): PMID 27093858
- PSAT1: PMID 27602772
- TYMS: PMID 27602772
- PIM1: PMID 25812446
- TIMP1: PMID 21051829
- ACSL4: PMID 27602772
- IDH2: PMID 27469509
- ITPR3: PMID 37047547, 38679149
- TTPA: PMID 11095717, 11752462
- SRM: PMID 27602772
- CDH2: PMID 27811057
- ABCB1B: PMID 27602772
- MAPK8: PMID 27093858
- ROCK2: PMID 29394407
- CTU2: PMID 27811057
- GAPDH: PMID 27602772
- MRPL12: PMID 27602772
- IL10: PMID 27580383, 28411859
- FBL: PMID 27602772
- ALDH5A1: PMID 29031482
- PRKN: PMID 15882845
- AIF1: PMID 27093858
- NR1H4: PMID 29142166, 32062620
- SERPINE1: PMID 21051829
- GNPNAT1: PMID 27602772
- P2RX7: PMID 27466191
- ATP7B: PMID 11803042, 15911138, 21146535, 21364284
- RAX: PMID 27941970
- LEPR: PMID 35235096, 39059604
- FKBP11: PMID 27602772
- SATB1 (SATB homeobox 1): PMID 27602772
- NPPB: PMID 29394407
- GART: PMID 27602772
- CTU1: PMID 27811057
- NPM3: PMID 27602772
- ARG1 (arginase 1): PMID 27602772
- GATA4: PMID 29394407
- CSRP3: PMID 27602772
- TGFBR1: PMID 27228633
- RHOA: PMID 25783350
- PDE6B: PMID 17213800
- SLC29A1: PMID 27567601
- DSTN: PMID 29394407
- HNRNPA1: PMID 27602772
- NPM1: PMID 27602772
- SUCLG2: PMID 27602772
- SLC4A7: PMID 27602772
- MYBPC3: PMID 25566086
- TG: PMID 30373627
- RRS1: PMID 27602772
- VCP: PMID 25884947
- CLN6: PMID 23789114
- DHCR7 (7-dehydrocholesterol reductase): PMID 29698737
- WNT11: PMID 25783350
- ANP32A: PMID 27602772
- CALY: PMID 30753204
- HBEGF: PMID 21937979
- IMPDH2: PMID 27602772
- ENO1: PMID 27602772
- RCL1: PMID 27602772
- MAPK1: PMID 27093858
- AHCY: PMID 27602772
- ALDH18A1: PMID 27602772
- S100A10: PMID 21682946
- TP53: PMID 23873029
- CNR1: PMID 23072421
- NUCLEOLIN: PMID 27602772
- LEF1: PMID 27811057
- FOS: PMID 27093858
- APP: PMID 12746438, 16651627, 25881725, 27567873, 31939705
- HK2: PMID 27602772
- MRE11 (MRE11 double strand break repair nuclease): PMID 27602772
- AHR: PMID 27869817
- NAA10 (N-alpha-acetyltransferase 10, NatA catalytic subunit): PMID 27602772
- CCT5: PMID 27602772
- PHC1: PMID 22784235
- PABPC4: PMID 27602772
- DEK: PMID 27811057
- GRWD1: PMID 27602772
- SMARCC1: PMID 27602772
- GAR1 (GAR1 ribonucleoprotein): PMID 27602772
- ELP3: PMID 27811057
- AKT1: PMID 25658812, 32045588
- EIF2B1: PMID 27602772
- HCN1: PMID 19747469
- NFE2L2: PMID 27012417, 29255069
- MMP9: PMID 21051829
- ARTN: PMID 27869817
- TOP2A: PMID 27602772
- BSCL2: PMID 25462787
- SNRPG: PMID 27602772
- MRPS5: PMID 27602772
- MAPK3: PMID 27093858
- RPL10A: PMID 27602772
- BZW2: PMID 27602772
- FAS: PMID 22536412, 26590112
- KRAS: PMID 26390243, 27588471, 33380422
- FASN (fatty acid synthase): PMID 27602772
- H2BC4 (H2B clustered histone 4): PMID 27602772
- MYC: PMID 27602772
- H1F10: PMID 27602772
- POLR1D: PMID 27602772
- ESR1: PMID 20962747
- XRCC6 (X-ray repair cross complementing 6): PMID 27602772
- RRM1 (ribonucleotide reductase catalytic subunit M1): PMID 27602772
- RRM2: PMID 27602772

Therapeutic target genes (7):
- MIR219A1 (microRNA 219a-1): PMID 35962723
- F7 (coagulation factor VII): PMID 21127298
- CSF3 (colony stimulating factor 3): PMID 27737899
- PTH (parathyroid hormone): PMID 30639440
- CETP (cholesteryl ester transfer protein): PMID 28096968
- NFE2L2 (NFE2 like bZIP transcription factor 2): PMID 27012417, 29255069
- IFNG (interferon gamma): PMID 16845661

Disease: Disease Models, Animal
Identifier: MESH:D004195
